Organism: Homo sapiens
Source: Harmonizome dataset GDSC Cell Line Gene Expression Profiles
Set type: cell line
Association: gene-cell line associations by differential expression of gene across cell lines
Measurement: gene expression by microarray

High expression (178):
SLC35E3 LRRC32 SEC61G OR7C2 SEPTIN11 PLPPR2 HCFC2 PHLDB1 NFIX PLXDC1 COL1A1 MAP1A CMKLR1 OLFML2B SERPINH1 COL5A3 FBN1 COPZ2 LOX PLPPR4 SDK1 NEO1 SEC31A KALRN COL15A1
EFEMP2 POSTN LIMK1 BGN SCT PDGFA NPPC MDM2 DOK5 MAP7D1 DAB2 REM1 CLEC3B COL6A2 FKBP10 PRKACA GALNT1 VCAM1 LRP1 HSPB3 CREB3L1 BMP1 CXCL12 LRRC15 TRAK2
STOML1 PDGFRB TSLIG3A CDH22 P3H1 DNAJB4 F2R CALU ABI3BP COL4A1 COL1A2 CRYGB CKAP4 PDLIM2 SCRG1 ITGBL1 RABAC1 CDK11A FHOD1 CDH11 ACE BOK CFAP70 COL5A1 ADAMTS2
PCOLCE SMPD1 CADM3 GRIA3 COL3A1 ATP1B4 DOK1 CPM FAM215A NPY6RP THY1 ZNRF4 CLEC4E GPR132 ASPN F9 BLTP1 KIR2DS3 COL14A1 FLNC IFNA5 TGFB1 ZYX TAGLN KIRREL1
HTR2A ARHGAP24 SERPINA2 NRSN2 TBKBP1 RGS4 FGF5 BTN1A1 HGF RRBP1 EBF2 WDR4 SLC6A1 CSPG4 ACOX3 COL5A2 LMNA SEC14L5 LMOD1 THBS1 AVEN KCNJ5 EIF4E2 RCN1 B4GALT2
ERC1 TCTA CACNG3 DYNLT3 ZHX3 COL6A3 THBS2 ITGA5 ANGPT1 DIXDC1 ATP8B2 RGS3 DPT CALHM2 KRT84 ACTR3 KANK2 DMPK OR2F2 C1GALT1 CPZ APOBEC3F COL6A1 MAP4 SHISAL1
REXO2 RPS6KC1 GLIPR1 EML1 NHERF2 LAMC1 ARF1P1 PAMR1 SPAM1 GIP SERF2 CLIP2 ERLIN2 COL11A1 ACTL7A EDDM3A CMKLR2 CACNG2 FBP2 PDE3A NRBP1 TRAM2 SOD3 QSOX1 CYP2A6
ADCY8 SYDE1 CRYBG2

Low expression (203):
USPL1, NDUFAB1, NAA16, GMPR2, MMS19, RBM26, RNF146, RRN3, MED23, RGS14, AGBL2, OXA1L, EIF4B, PDK1, POLR3E, CALML4, PDCD2, AP1B1, CYP2E1, CCNJ, KDM3A, PALB2, IFNA14, LYRM2, MRPL18,
CCNL1, SINHCAF, UQCRC2, RPP38, MKNK1, ARL6IP1, TUBGCP3, PRRG2, ABI1, PLXNB1, VDAC2, MTHFSD, GRM7, BTAF1, NME6, METTL17, ATP11A, DHX8, FBXL15, CDK8, GTF2F2, HMOX2, GATA2, JMJD1C, NECAB3,
BCL11A, COX5A, ERMP1, EAF2, LCMT1, ZBTB25, ADNP, NGDN, TGDS, RASSF7, BCAN, NSG1, KDM4C, CIITA, GDE1, CDKN1C, MIA2, NOLC1, N4BP2L2, ALDH2, DCLRE1C, CCT4, FLRT3, MYH14, TBC1D31,
EEF1A2, IGHM, RPS12, MDN1, CCNC, SEPHS2, CARHSP1, ALDOC, HSPA14, TSC1, ZNF263, STOML2, PIK3R4, ZNF227, HPS1, MICOS10P1, NET1, AK2, PIK3CD, HOXD1, RALGAPA1, AMPD3, ZC3H7A, ATP5F1C, SLCO4A1,
SLC27A2, DCUN1D2, CDKN1B, NSUN5, FBXL4, RPS15A, MAOA, IK, BEST1, RBM38, ZNF318, PCID2, H2AC13, GMEB1, LETMD1, SMNDC1, PGS1, GHITM, ROPN1B, SUPT3H, FOCAD, OGA, PHF10, TCP1, PPP2R2D,
ABAT, PRR4, LRRC1, KIF1B, DDX50, LOC642236, MAPKAPK5, USP12, THUMPD1, RPS6KA5, VPS53, DNAJA3, PPA1, MTAP, RAPGEFL1, FA2H, ALOX5AP, GSR, DARS1, MUC5AC, TES, NUBP1, KCNJ13, AIFM1, ADRA1A,
MCCC2, TDRKH, TMC5, IL17RA, MMACHC, PRORP, CREBBP, SNRPD1, CYRIB, LAMP3, WDR74, BCAS1, MARCHF5, HLA-DPA1, PNRC1, NR2C1, OGT, PRPF18, TTTY1, HBS1L, MAP3K20, GPATCH4, GALC, PEX3, AQP7,
KLK5, FAM86C1P, USP24, PPP1CC, PHKA2, CCNB1IP1, RPS27A, CWF19L1, RSL1D1, FRAT1, HOXB9, AFF4, EXOSC5, ADAM15, MTF2, REL, STEAP4, ALS2CL, LOC644450, TFB1M, EPX, RAB20, CTAG2, ACSL5, CD46,
LAMC3, MACO1, RPL30

Gene list: DK-MG
